ptpn11
Homo sapiens, Harmonizome dataset GeneRIF Biological Term Annotations

protein tyrosine phosphatase, non-receptor type 11. The protein encoded by this gene is a member of the protein tyrosine phosphatase (PTP) family. PTPs are known to be signaling molecules that regulate a variety of cellular processes including cell growth, differentiation, mitotic cycle, and oncogenic transformation. This PTP contains two tandem Src homology-2 domains, which function as phospho-tyrosine binding domains and mediate the interaction of this PTP with its substrates. This PTP is widely expressed in most tissues and plays a regulatory role in various cell signaling events that are important for a diversity of cell functions, such as mitogenic activation, metabolic control, transcription regulation, and cell migration. Mutations in this gene are a cause of Noonan syndrome as well as acute myeloid leukemia. Two transcript variants encoding different isoforms have been found for this gene. [provided by RefSeq, May 2012] (NCBI Entrez Gene Database, 5781)

Set type: biological term
Association: gene-biological term associations from literature-supported statements describing functions of genes
Measurement: association by literature curation

Genes (26):
- SOS1 (SOS Ras/Rac guanine nucleotide exchange factor 1)
- PIK3R1 (phosphoinositide-3-kinase regulatory subunit 1)
- FBN1 (fibrillin 1)
- MAP2K1 (mitogen-activated protein kinase kinase 1)
- JUN (Jun proto-oncogene, AP-1 transcription factor subunit)
- KSR1 (kinase suppressor of ras 1)
- HRAS (HRas proto-oncogene, GTPase)
- IGF1 (insulin like growth factor 1)
- PIK3CA (phosphatidylinositol-4,5-bisphosphate 3-kinase catalytic subunit alpha)
- NF1 (neurofibromin 1)
- AKT1 (AKT serine/threonine kinase 1)
- RAF1 (Raf-1 proto-oncogene, serine/threonine kinase)
- NQO1 (NAD(P)H quinone dehydrogenase 1)
- IL10 (interleukin 10)
- PGC (progastricsin)
- GATA2 (GATA binding protein 2)
- PTPN11 (protein tyrosine phosphatase non-receptor type 11)
- MIR489 (microRNA 489)
- KRAS (KRas proto-oncogene, GTPase)
- STAT3 (signal transducer and activator of transcription 3)
- GSK3B (glycogen synthase kinase 3 beta)
- MAP2K2 (mitogen-activated protein kinase kinase 2)
- BRAF (B-Raf proto-oncogene, serine/threonine kinase)
- PTPN1 (protein tyrosine phosphatase non-receptor type 1)
- FLT3 (fms related receptor tyrosine kinase 3)
- NPM1 (nucleophosmin 1)
